GO term: mitochondrial tRNA modification
Species: Caenorhabditis elegans
Database: Gene Ontology annotations
Description: The covalent alteration of one or more nucleotides within a mitochondrial tRNA molecule to produce a mitochondrial tRNA molecule with a sequence that differs from that coded genetically.
Identifier: GO:0070900
Parent terms: is a tRNA modification; is a mitochondrial tRNA processing; is a mitochondrial RNA modification
Child terms with annotated genes: mitochondrial tRNA wobble uridine modification (2); mitochondrial tRNA methylation (1); mitochondrial tRNA thio-modification (1)
Aspect: biological process
Evidence codes: IBA biological aspect of ancestor

Genes annotated directly (1):
- F25B5.5 (CDK5RAP1-like protein): involved in, IBA

Further genes annotated to more specific terms (3):
C53A5.17, mtcu-2, mttu-1
